GO0019395 fatty acid oxidation
Homo sapiens, miEAA, miRWalk GO mature

microRNAs (33):
- hsa-let-7b-5p
- hsa-miR-1-3p
- hsa-miR-124-3p
- hsa-miR-125b-5p
- hsa-miR-128-3p
- hsa-miR-130a-3p
- hsa-miR-130b-3p
- hsa-miR-138-5p
- hsa-miR-141-3p
- hsa-miR-148b-3p
- hsa-miR-192-5p
- hsa-miR-197-3p
- hsa-miR-19b-3p
- hsa-miR-200a-3p
- hsa-miR-20b-5p
- hsa-miR-215-5p
- hsa-miR-23a-3p
- hsa-miR-24-3p
- hsa-miR-27b-3p
- hsa-miR-29b-3p
- hsa-miR-30a-5p
- hsa-miR-30e-5p
- hsa-miR-335-5p
- hsa-miR-375-3p
- hsa-miR-378a-5p
- hsa-miR-421
- hsa-miR-425-3p
- hsa-miR-615-3p
- hsa-miR-652-3p
- hsa-miR-671-5p
- hsa-miR-92a-3p
- hsa-miR-92b-5p
- hsa-miR-98-5p
